Organism: Homo sapiens
Source: GTRD 20.06 (part 1 of 2)
Method: at least one ChIP-seq meta-cluster of the factor in the promoter, -1000 to +100 bp from the transcription start site

Bound genes (4750):
AAK1, AARS2, AASDH, ABAT, ABCA13, ABCA9, ABCB10, ABCB4, ABCC1, ABCC11, ABCD3, ABCG1, ABHD13, ABHD18, ABI1, ABI3, ABRACL, ABT1, AC002310.2, AC003991.1, AC004023.1, AC004052.1, AC004542.1, AC004637.1, AC004771.4,
AC005342.1, AC005342.2, AC005523.1, AC005540.1, AC005837.4, AC005920.1, AC005921.2, AC006111.1, AC006116.6, AC006213.2, AC006449.6, AC006483.2, AC007100.1, AC007220.1, AC007278.2, AC007463.1, AC007881.2, AC007922.2, AC007950.2, AC008443.4, AC008543.4, AC008738.1, AC008764.6, AC008897.2, AC009063.1,
AC009086.2, AC009133.4, AC009163.4, AC009403.2, AC009495.3, AC009630.2, AC009754.1, AC009812.1, AC009961.1, AC010319.3, AC010319.5, AC010333.3, AC011498.1, AC011731.1, AC011815.1, AC012313.7, AC012363.2, AC012615.1, AC015802.4, AC015802.5, AC015819.2, AC015911.2, AC016257.1, AC016687.2, AC016738.1,
AC016876.3, AC018653.3, AC018761.3, AC018904.2, AC020922.4, AC021188.1, AC021422.1, AC021594.2, AC022087.1, AC022098.4, AC022146.2, AC022182.1, AC022509.4, AC022884.1, AC022903.1, AC025031.4, AC025287.2, AC025430.1, AC026191.1, AC027808.2, AC034102.6, AC053503.5, AC064802.1, AC064805.1, AC064807.3,
AC067817.2, AC067930.1, AC069185.1, AC069213.1, AC073288.2, AC073333.1, AC073389.1, AC073896.4, AC074327.1, AC078980.1, AC079305.3, AC080013.5, AC083843.2, AC083880.1, AC084024.1, AC084082.1, AC084125.1, AC084125.3, AC084346.1, AC084871.1, AC087623.2, AC087721.1, AC090229.1, AC090559.2, AC090844.2,
AC090948.2, AC091053.1, AC091271.1, AC092155.1, AC092171.4, AC092295.1, AC092376.2, AC092720.1, AC092944.1, AC093503.1, AC093512.1, AC096708.3, AC096920.1, AC097641.2, AC098868.1, AC098934.4, AC099063.1, AC099524.1, AC099541.1, AC100768.1, AC100778.3, AC100830.2, AC100835.1, AC103719.1, AC103724.3,
AC103952.1, AC103993.1, AC104445.1, AC104695.4, AC107308.1, AC107892.1, AC108134.2, AC109462.1, AC110058.1, AC112721.2, AC112907.3, AC113133.1, AC114488.3, AC114489.1, AC114763.2, AC120024.1, AC120042.3, AC120498.9, AC125613.1, AC127002.2, AC127024.2, AC127459.1, AC127521.1, AC128709.1, AC130371.1,
AC132216.1, AC134349.1, AC135048.3, AC135782.3, AC136475.5, AC136475.7, AC137630.3, AC139530.1, AC145207.7, AC211476.2, AC234917.1, AC239868.3, AC243960.3, AC246787.2, ACACA, ACAD10, ACAD11, ACADM, ACADSB, ACAP2, ACBD3, ACCS, ACO2, ACOT13, ACOT7,
ACOT8, ACOX3, ACP1, ACP3, ACRBP, ACSF3, ACSL3, ACSL5, ACSM3, ACTB, ACTL6A, ACTR6, ACVR2A, AD000671.3, ADAM15, ADAM28, ADAMTS10, ADAP1, ADARB2-AS1, ADAT1, ADAT2, ADAT3, ADCY4, ADCY6, ADCY7,
ADD1, ADD3, ADD3-AS1, ADGRF5P1, ADGRG5, ADNP, ADNP2, ADORA3, ADPGK, AF064860.1, AF111167.1, AF127577.2, AF127936.1, AF129408.1, AFF3, AFF4-DT, AGA, AGAP1, AGBL3, AGBL5, AGBL5-AS1, AGL, AGO2, AGPAT1, AHCTF1,
AHCY, AHI1, AHNAK, AHSA1, AIDA, AIF1, AIG1, AIRIM, AJ009632.2, AK2, AK4, AKAP1, AKAP1-DT, AKAP11, AKAP13, AKAP17A, AKAP8L, AKNA, AKR1E2, AL008718.2, AL020996.1, AL020996.3, AL020997.2, AL021578.1, AL022310.1,
AL031848.2, AL049780.2, AL080316.1, AL109811.4, AL118558.3, AL121672.1, AL121845.4, AL122125.1, AL133320.2, AL133343.1, AL133551.1, AL135923.1, AL136131.3, AL136368.1, AL137802.2, AL138831.2, AL138921.2, AL139424.1, AL157762.1, AL158152.2, AL158835.2, AL160408.2, AL162424.1, AL353622.2, AL353708.1,
AL353708.3, AL354836.1, AL355001.2, AL355097.1, AL355297.2, AL355306.2, AL356017.1, AL359711.2, AL360012.1, AL360268.1, AL360270.3, AL392086.1, AL512347.1, AL590705.1, AL592071.1, AL596094.1, AL670729.2, AL672277.1, ALAD, ALDH1A2, ALDH3B1, ALDH3B2, ALDOA, ALG1L2, ALG3,
ALG5, ALKBH2, ALKBH7, ALMS1, ALOX12P2, ALOX5AP, ALOXE3, ALYREF, AMD1, AMPD2, AMPD3, AMPH, ANAPC11, ANAPC13, ANAPC2, ANAPC4, ANAPC5, ANG, ANGEL1, ANGPT1, ANGPTL5, ANK1, ANK2, ANKFY1, ANKHD1,
ANKHD1-DT, ANKHD1-EIF4EBP3, ANKLE2, ANKRD11, ANKRD13C, ANKRD13C-DT, ANKRD13D, ANKRD16, ANKRD17, ANKRD17-DT, ANKRD22, ANKRD24, ANKRD26, ANKRD28, ANKRD40, ANKRD42, ANKRD42-DT, ANKRD44, ANKRD46, ANKRD49, ANKRD54, ANKS1A, ANKS6, ANO10, ANO8,
ANP32A, ANP32E, ANPEP, ANTXR2, ANXA2R, ANXA4, AOAH, AOX2P, AP000347.2, AP000757.2, AP000892.3, AP000894.4, AP000911.1, AP001099.1, AP001160.3, AP001180.2, AP001189.5, AP001267.4, AP001269.4, AP001437.1, AP001453.1, AP002358.1, AP002815.1, AP003119.1, AP003170.3,
AP003354.2, AP003472.2, AP003476.1, AP003718.1, AP005273.1, AP005329.3, AP006547.1, AP1G1, AP3M2, AP4E1, AP5M1, AP5Z1, APBA3, APBB1IP, APH1A, APH1B, API5, APLF, APLP2, APOBR, APOL3, APOLD1, APPL2, APTX, AQR,
ARAP1, AREL1, ARF3, ARF4, ARHGAP1, ARHGAP15, ARHGAP19, ARHGAP19-SLIT1, ARHGAP21, ARHGAP24, ARHGAP25, ARHGAP27, ARHGAP30, ARHGAP31-AS1, ARHGAP32, ARHGAP39, ARHGAP4, ARHGAP45, ARHGDIB, ARHGEF1, ARHGEF12, ARHGEF17, ARHGEF2, ARHGEF7, ARID1A,
ARID1B, ARID2, ARID4A, ARID4B, ARID5A, ARIH2, ARL11, ARL17B, ARL2BP, ARL5C, ARL6IP5, ARL6IP6, ARL8B, ARMC1, ARMC2, ARMC3, ARMC5, ARMC8, ARMC9, ARMH1, ARMH4, ARPC2, ARPC4, ARPC4-TTLL3, ARPC5,
ARPC5L, ARPP21, ARRB1, ARRB2, ARRDC1-AS1, ARRDC3, ARRDC4, ARSG, ARVCF, ASAP1, ASB1, ASB15, ASB16-AS1, ASB7, ASCC3, ASH1L, ASH2L, ASNSD1, ASPH, ASXL1, ASXL2, ATAD1, ATAD2, ATAD2B, ATAD3A,
ATAD3B, ATAT1, ATF2, ATF4, ATF5, ATF6, ATF6-DT, ATF7-AS1, ATG16L1, ATG16L2, ATG2A, ATG3, ATG4B, ATG7, ATM, ATP11A, ATP13A3, ATP13A4, ATP1B1, ATP2B4, ATP2C1, ATP2C2-AS1, ATP5F1B, ATP5F1C, ATP5MC1,
ATP5MC3, ATP5ME, ATP5MK, ATP5PB, ATP6V0D1, ATP6V0D1-DT, ATP6V1C1, ATP6V1H, ATP8B1-AS1, ATP8B4, ATP9B, ATPAF1, ATPSCKMT, ATR, ATRAID, ATXN2, ATXN2-AS, ATXN7, AUP1, AURKA, AURKAIP1, AUTS2, AVIL, AZIN2, B2M,
B3GNT4, B3GNT8, B4GALT1, B4GAT1, B4GAT1-DT, B9D2, BAALC, BABAM1, BACH2, BAG1, BAG5, BAHCC1, BANF1, BANK1, BANP, BAP1, BATF, BATF3, BAZ1A-AS1, BAZ1B, BBIP1, BBS4, BBS5, BBX, BCAR3,
BCAS3, BCKDHA, BCKDK, BCL3, BCL6, BCL9, BCLAF1, BCO2, BCS1L, BDH1, BDNF, BDNF-AS, BDP1, BEGAIN, BEST1, BHLHE40-AS1, BIN2, BIRC2, BIRC3, BIRC6, BLM, BLTP1, BLZF1, BMAL1, BMI1,
BMP1, BPHL, BPI, BRAP, BRCA1, BRCA2, BRD2, BRF2, BRMS1, BROX, BRPF1, BRPF3, BRWD1, BRWD3, BSG, BST2, BTBD10, BTBD19, BTBD3, BTRC, BUB1B, BYSL, BZW1, C10orf88, C11orf21,
C11orf58, C11orf71, C12orf75, C12orf76, C15orf40, C16orf46, C16orf54, C16orf95-DT, C17orf75, C18orf32, C18orf54, C19orf25, C19orf38, C19orf48P, C1D, C1GALT1, C1orf141, C1orf162, C1orf185, C1orf216, C1orf220, C1orf74, C1QB, C1RL, C1RL-AS1,
C22orf46P, C2CD2, C2orf69, C2orf76, C3AR1, C3orf86P, C5AR1, C5AR2, C5orf15, C5orf24, C6orf120, C6orf89, C7orf33, C8orf44, CAAP1, CAB39, CAB39L, CABIN1, CABLES1, CACNA1H, CACNA2D1, CACNA2D4, CACTIN, CACUL1, CACYBP,
CADPS, CALCOCO2, CALCR, CALCRL, CALM1, CALM3, CALML4, CALR, CAMK2D, CAMK4, CAMKMT, CAND1, CAPG, CAPN7, CAPZA1, CARHSP1, CARHSP1-DT, CARMIL1, CARS2, CASK, CASP5, CASP8, CASP9, CATIP-AS1, CATSPERG,
CBFA2T3, CBLL1, CBX5, CC2D2A, CCAR1, CCAR2, CCDC107, CCDC122, CCDC13, CCDC137P1, CCDC14, CCDC146, CCDC163, CCDC174, CCDC186, CCDC191, CCDC3, CCDC43, CCDC60, CCDC61, CCDC77, CCDC86, CCDC88A, CCDC88B, CCDC9,
CCDC90B, CCHCR1, CCM2, CCNB2, CCNC, CCND2, CCND3, CCNE2, CCNG2, CCNJ, CCNK, CCNL1, CCNT1, CCP110, CCPG1, CCR4, CCSAP, CCT4, CCT5, CCT7, CCT8, CD101-AS1, CD164, CD1C, CD2,
CD200R1, CD22, CD226, CD244, CD2AP, CD300LF, CD34, CD44, CD47, CD48, CD52, CD53, CD55, CD6, CD63, CD63-AS1, CD69, CD72, CD80, CD81, CD86, CD93, CD96, CDC14A, CDC14B,
CDC16, CDC20, CDC20-DT, CDC25B, CDC26, CDC27, CDC42SE1, CDC42SE2, CDC5L, CDC73, CDCA3, CDCA8, CDH1, CDH13-AS2, CDH26, CDIN1, CDIP1, CDK1, CDK11A, CDK11B, CDK12, CDK17, CDK18, CDK19, CDK2AP1,
CDK2AP2, CDK5P1, CDK6, CDKL1, CDKN2C, CDPF1, CDYL, CDYL-AS1, CEACAM21, CEBPB-AS1, CEBPE, CEBPG, CECR3, CELF1, CELF3, CENPA, CENPB, CENPF, CENPS, CENPS-CORT, CENPT, CENPW, CEP112, CEP120, CEP128,
CEP152, CEP162, CEP350, CEP57, CEP57L1, CEP85L, CEP95, CERK, CERS5, CFAP161, CFAP206, CFAP20DC, CFAP36, CFAP418, CFAP44, CFAP45, CFAP57, CFAP65, CFAP68, CFAP70, CFAP96, CFAP97D1, CFB, CFLAR, CFLAR-AS1,
CHAF1A, CHCHD10, CHCHD2, CHCHD5, CHCHD6, CHCT1, CHD2, CHD4, CHD6, CHD8, CHD9, CHEK2, CHERP, CHFR, CHI3L1, CHMP1A, CHMP3, CHMP5, CHRM3, CHRM3-AS2, CHRNA10, CHRNA3, CHST2, CHST7, CHUK,
CHURC1, CHURC1-FNTB, CIAPIN1, CIC, CIDECP1, CIITA, CIMAP1C, CIP2A, CIRBP, CITED2, CKB, CLASP1, CLCN3, CLCN3P1, CLEC12A, CLEC4A, CLEC4D, CLECL1P, CLIC1, CLIP4, CLK3, CLMP, CLN3, CLN5, CLOCK,
CLP1, CLPTM1, CLPTM1L, CLSTN3, CLTC, CLU, CLUHP5, CMAHP, CMC1, CMC2, CMTM3, CMTR1, CNBD2, CNEP1R1, CNGA1, CNIH1, CNOT1, CNOT11, CNOT12, CNOT3, CNOT8, CNP, CNPY2, CNR2, CNTRL,
COA1, COA5, COA6, COA6-AS1, COA8, COASY, COBLL1, COG1, COG2, COG3, COG8, COL1A2, COL6A3, COMMD1, COMMD4, COMMD5P1, COPB2, COPB2-DT, COPE, COPS2, COPS4, COPS7A, COPS7B, COQ4, COQ5,
COQ6, COQ7, COQ7-DT, COQ9, CORO1A, CORO7, COX11, COX16, COX4I1, COX7A2L, COX7B, COXFA4, CPA3, CPA6, CPB2-AS1, CPS1, CPT1A, CPT2, CPXM1, CRACD, CRADD, CRAT37, CRBN, CREB1, CREBZF,
CREM, CRKL, CRLF3, CROCCP2, CROCCP3, CRPPA-AS1, CRTC1, CRYL1, CRYZL1, CSDE1, CSF1R, CSF3R, CSGALNACT2, CSGALNACT2-DT, CSK, CSMD1, CSMD2, CSNK1G2, CSNK2A1, CSNK2B, CSRNP3, CSRP1, CST7, CSTF1, CSTPP1,
CT66, CTB-30L5.1, CTBP1, CTBP1-AS, CTCF, CTDSP1, CTDSPL2, CTR9, CTSA, CTSB, CTSC, CTSD, CTSH, CTSZ, CTTNBP2, CTU1, CUEDC1, CUL3, CUL5, CUL9, CUTA, CWC25, CXCL11, CXCR4, CXCR5,
CXCR6, CXorf38, CYB561, CYB561A3, CYB561D1, CYB5D1, CYB5R1, CYBA, CYBC1, CYC1, CYGB, CYP1B1, CYP1B1-AS1, CYP26A1, CYP2E1, CYRIB, CYSRT1, CYTH4, CYTOR, DAB2IP, DACT1, DAD1, DAGLB, DARS1, DARS1-AS1,
DAZAP1, DBI, DBNDD1, DBR1, DCAF13, DCAF16, DCAF6, DCAKD, DCK, DCLRE1A, DCP1B, DCPS, DCTN2, DCTN4, DDA1, DDB1, DDHD2, DDX1, DDX10, DDX18, DDX19A, DDX19A-DT, DDX23, DDX41, DDX49,
DDX5, DDX51, DDX55, DEAF1, DEDD2, DEFA4, DEFB109D, DEFB121, DEFB130D, DENND10, DENND1B, DENND3, DENND3-AS1, DENND4B, DENND5A, DENR, DEPTOR, DERL1, DET1, DFFA, DGAT1, DGKA, DGKD, DGKG, DGKH,
DGKZ, DGUOK, DHDDS, DHFR2, DHRS1, DHRS13, DHRS3, DHRS4-AS1, DHRS4L2, DHRS7, DHTKD1, DHX16, DHX37, DHX38, DICER1, DIDO1, DIP2A, DIP2B, DIP2C, DIRC3, DIS3, DIS3L, DIS3L-AS1, DISP2, DISP3,
DLAT, DLEU2, DLG1, DLGAP4-AS1, DLGAP5, DLL1, DLX4, DMWD, DMXL1, DMXL2, DNAAF1, DNAAF10, DNAAF3, DNAH14, DNAH6, DNAH7, DNAJA1, DNAJA1P2, DNAJA3, DNAJB1, DNAJB12, DNAJB2, DNAJB4, DNAJB6, DNAJC11,
DNAJC12, DNAJC16, DNAJC19, DNAJC25, DNAJC25-GNG10, DNAJC27, DNAJC27-AS1, DNAJC7, DNASE1, DNM1, DNM2, DNM3, DNMT3A, DNTTIP2, DOCK10, DOCK7, DOCK8, DOK2, DOLPP1, DPCD, DPF1, DPF3, DPH3, DPH5-DT, DPM1,
DPP10, DPP10-AS1, DPP8, DPP9, DPY19L4, DPYS, DRAM2, DRC4, DRC8, DRD2, DRG1, DSCAML1, DSCC1, DSE, DTL, DUBR, DUSP22, DUSP3, DUSP6, DXO, DYM, DYM-AS1, DYNC2H1, DYNC2LI1, DYNLT5,
DYRK1A, DYRK4, DZANK1, DZIP3, E2F3, E2F8, EARS2, EBNA1BP2, EBP, ECD, ECE2, ECH1, EDRF1, EDRF1-DT, EEF1A1P23, EEF1D, EEF1G, EFCAB12, EFCAB6, EFCAB6-DT, EFHB, EFHC1, EFNA5, EFNB2, EGF,
EGLN1, EGOT, EGR1, EGR2, EGR4, EHD1, EHMT1, EIF1AD, EIF2AK2, EIF2AK3, EIF2AK3-DT, EIF2B2, EIF2D, EIF3D, EIF3F, EIF3G, EIF3H, EIF3J, EIF3K, EIF4A2, EIF4A3, EIF4E2, EIF4ENIF1, EIF4H, EIF5,
ELF1, ELK3, ELL3, ELMO3, ELN, ELN-AS1, ELOA, ELOB, EMC4, EMC8, EMD, EME2, EML2-AS1, EMP3, ENKUR, ENO4, ENPP5, ENSG00000100101, ENSG00000112541, ENSG00000119812, ENSG00000120341, ENSG00000125695, ENSG00000126861, ENSG00000133961, ENSG00000140650,
ENSG00000144785, ENSG00000145391, ENSG00000145979, ENSG00000149557, ENSG00000150526, ENSG00000152926, ENSG00000158169, ENSG00000159216, ENSG00000159239, ENSG00000163156, ENSG00000167774, ENSG00000168852, ENSG00000169084, ENSG00000170919, ENSG00000171570, ENSG00000174840, ENSG00000175779, ENSG00000176222, ENSG00000177337, ENSG00000178636, ENSG00000179082, ENSG00000181135, ENSG00000184220, ENSG00000186301, ENSG00000186676,
ENSG00000187534, ENSG00000188185, ENSG00000188280, ENSG00000196096, ENSG00000196295, ENSG00000197099, ENSG00000197912, ENSG00000197943, ENSG00000198106, ENSG00000198948, ENSG00000202216, ENSG00000202360, ENSG00000203497, ENSG00000203761, ENSG00000203804, ENSG00000204403, ENSG00000204685, ENSG00000204872, ENSG00000206145, ENSG00000212127, ENSG00000213076, ENSG00000213882, ENSG00000214145, ENSG00000214264, ENSG00000214439,
ENSG00000215154, ENSG00000215447, ENSG00000223401, ENSG00000223485, ENSG00000223635, ENSG00000223669, ENSG00000224157, ENSG00000224311, ENSG00000224321, ENSG00000224358, ENSG00000224467, ENSG00000224550, ENSG00000224614, ENSG00000224700, ENSG00000224897, ENSG00000224944, ENSG00000225063, ENSG00000225234, ENSG00000225720, ENSG00000225742, ENSG00000225813, ENSG00000226239, ENSG00000226472, ENSG00000226801, ENSG00000226822,
ENSG00000226987, ENSG00000227014, ENSG00000227036, ENSG00000227492, ENSG00000227508, ENSG00000227540, ENSG00000227706, ENSG00000227775, ENSG00000227813, ENSG00000227925, ENSG00000228007, ENSG00000228067, ENSG00000228144, ENSG00000228236, ENSG00000228242, ENSG00000228274, ENSG00000228288, ENSG00000228293, ENSG00000228327, ENSG00000228589, ENSG00000228624, ENSG00000228801, ENSG00000228956, ENSG00000229140, ENSG00000229228,
ENSG00000229291, ENSG00000229647, ENSG00000229666, ENSG00000229931, ENSG00000230021, ENSG00000230138, ENSG00000230155, ENSG00000230530, ENSG00000230562, ENSG00000230913, ENSG00000230931, ENSG00000230980, ENSG00000231404, ENSG00000231471, ENSG00000231770, ENSG00000231793, ENSG00000231916, ENSG00000231976, ENSG00000232059, ENSG00000232104, ENSG00000232208, ENSG00000232474, ENSG00000232504, ENSG00000232546, ENSG00000232554,
ENSG00000233038, ENSG00000233170, ENSG00000233246, ENSG00000233672, ENSG00000233695, ENSG00000233937, ENSG00000233975, ENSG00000234016, ENSG00000234174, ENSG00000234274, ENSG00000234356, ENSG00000234663, ENSG00000235043, ENSG00000235058, ENSG00000235151, ENSG00000235513, ENSG00000235790, ENSG00000235945, ENSG00000235988, ENSG00000236318, ENSG00000236437, ENSG00000236617, ENSG00000236731, ENSG00000236797, ENSG00000236813,
ENSG00000236869, ENSG00000236953, ENSG00000237021, ENSG00000237298, ENSG00000237418, ENSG00000237525, ENSG00000237945, ENSG00000238018, ENSG00000238021, ENSG00000238048, ENSG00000238279, ENSG00000239641, ENSG00000239924, ENSG00000240050, ENSG00000240477, ENSG00000240535, ENSG00000242073, ENSG00000242326, ENSG00000242759, ENSG00000243494, ENSG00000244301, ENSG00000244627, ENSG00000244879, ENSG00000245059, ENSG00000245261,
ENSG00000245958, ENSG00000246115, ENSG00000246560, ENSG00000247317, ENSG00000248161, ENSG00000248537, ENSG00000248578, ENSG00000249096, ENSG00000249189, ENSG00000249494, ENSG00000249763, ENSG00000249846, ENSG00000250222, ENSG00000250299, ENSG00000250519, ENSG00000250629, ENSG00000250644, ENSG00000250727, ENSG00000250906, ENSG00000251015, ENSG00000251301, ENSG00000251431, ENSG00000251516, ENSG00000251569, ENSG00000251588,
ENSG00000252096, ENSG00000252211, ENSG00000253228, ENSG00000253395, ENSG00000253460, ENSG00000253603, ENSG00000253669, ENSG00000253720, ENSG00000253784, ENSG00000253981, ENSG00000254027, ENSG00000254045, ENSG00000254233, ENSG00000254687, ENSG00000254732, ENSG00000254979, ENSG00000255027, ENSG00000255073, ENSG00000255093, ENSG00000255122, ENSG00000255139, ENSG00000255198, ENSG00000255234, ENSG00000255493, ENSG00000255497,
ENSG00000255513, ENSG00000255663, ENSG00000255672, ENSG00000255730, ENSG00000255760, ENSG00000256167, ENSG00000256500, ENSG00000256594, ENSG00000256632, ENSG00000256681, ENSG00000256717, ENSG00000256861, ENSG00000256950, ENSG00000257087, ENSG00000257221, ENSG00000257433, ENSG00000257489, ENSG00000258017, ENSG00000258271, ENSG00000258325, ENSG00000258376, ENSG00000258476, ENSG00000258590, ENSG00000258674, ENSG00000258690,
ENSG00000258704, ENSG00000258752, ENSG00000258846, ENSG00000258881, ENSG00000258941, ENSG00000258982, ENSG00000259003, ENSG00000259171, ENSG00000259251, ENSG00000259273, ENSG00000259319, ENSG00000259467, ENSG00000259522, ENSG00000259700, ENSG00000259709, ENSG00000259953, ENSG00000260000, ENSG00000260005, ENSG00000260018, ENSG00000260093, ENSG00000260103, ENSG00000260233, ENSG00000260404, ENSG00000260479, ENSG00000260498,
ENSG00000260565, ENSG00000260608, ENSG00000260624, ENSG00000260861, ENSG00000261067, ENSG00000261144, ENSG00000261416, ENSG00000261487, ENSG00000261645, ENSG00000261832, ENSG00000262001, ENSG00000262660, ENSG00000263020, ENSG00000263482, ENSG00000263709, ENSG00000263809, ENSG00000263884, ENSG00000263917, ENSG00000264029, ENSG00000264031, ENSG00000264187, ENSG00000264300, ENSG00000264350, ENSG00000264920, ENSG00000266561,
ENSG00000266891, ENSG00000266910, ENSG00000267001, ENSG00000267002, ENSG00000267110, ENSG00000267112, ENSG00000267121, ENSG00000267140, ENSG00000267166, ENSG00000267174, ENSG00000267179, ENSG00000267191, ENSG00000267209, ENSG00000267261, ENSG00000267268, ENSG00000267375, ENSG00000267452, ENSG00000267519, ENSG00000267678, ENSG00000267740, ENSG00000267764, ENSG00000267990, ENSG00000268173, ENSG00000268230, ENSG00000268400,
ENSG00000268643, ENSG00000268849, ENSG00000269038, ENSG00000269145, ENSG00000269181, ENSG00000269188, ENSG00000269243, ENSG00000269303, ENSG00000269307, ENSG00000269590, ENSG00000269763, ENSG00000269921, ENSG00000269961, ENSG00000270024, ENSG00000270136, ENSG00000270257, ENSG00000270299, ENSG00000270330, ENSG00000270562, ENSG00000270664, ENSG00000270761, ENSG00000270846, ENSG00000271040, ENSG00000271333, ENSG00000271598,
ENSG00000271888, ENSG00000271991, ENSG00000272086, ENSG00000272172, ENSG00000272205, ENSG00000272273, ENSG00000272556, ENSG00000272617, ENSG00000272645, ENSG00000272822, ENSG00000272865, ENSG00000272869, ENSG00000272931, ENSG00000272969, ENSG00000272994, ENSG00000273129, ENSG00000273155, ENSG00000273674, ENSG00000273812, ENSG00000273904, ENSG00000274322, ENSG00000274760, ENSG00000274878, ENSG00000275339, ENSG00000275372,
ENSG00000275613, ENSG00000276206, ENSG00000276229, ENSG00000276428, ENSG00000276991, ENSG00000277447, ENSG00000277460, ENSG00000277496, ENSG00000277527, ENSG00000277602, ENSG00000277718, ENSG00000277809, ENSG00000277830, ENSG00000278040, ENSG00000278791, ENSG00000278973, ENSG00000279084, ENSG00000279086, ENSG00000279236, ENSG00000279259, ENSG00000279271, ENSG00000279320, ENSG00000279329, ENSG00000279360, ENSG00000279430,
ENSG00000279539, ENSG00000279610, ENSG00000279631, ENSG00000279683, ENSG00000279691, ENSG00000279753, ENSG00000279771, ENSG00000279803, ENSG00000279879, ENSG00000279901, ENSG00000279976, ENSG00000280017, ENSG00000280022, ENSG00000280122, ENSG00000280155, ENSG00000280167, ENSG00000280194, ENSG00000280221, ENSG00000280285, ENSG00000280303, ENSG00000280304, ENSG00000280363, ENSG00000280530, ENSG00000280987, ENSG00000281162,
ENSG00000281348, ENSG00000281760, ENSG00000282682, ENSG00000283138, ENSG00000283149, ENSG00000283208, ENSG00000283635, ENTPD1-AS1, EPB41L2, EPB41L3, EPCIP-AS1, EPG5, EPHA6, EPN1, EPRS1, ERBB2, ERCC3, ERCC5, ERCC6L2, ERCC6L2-AS1, ERF, ERGIC2, ERGIC3, ERH, ERICH6,
ERICH6-AS1, ERLIN1, ERLIN2, ERLN, ERMP1, ERV3-1, ERVK3-1, ESCO1, ESCO2, ESD, ESPN, ESR1, ESRG, ESRRA, ESS2, ESYT1, ESYT2, ETF1, ETFA, ETNK1, ETNPPL, ETS1, ETV1, ETV5, ETV6,
EVI2A, EVI2B, EVI5L, EVL, EVPL, EVPLL, EXOC3, EXOC5, EXOSC10, EXOSC3, EXOSC4, EXOSC8, EXOSC9, EXT1, EYA4, F2RL3, F8, FADD, FAF1, FAHD2A, FAIM, FAM107B, FAM110A, FAM110B, FAM111A,
FAM111A-DT, FAM120B, FAM124B, FAM135A, FAM149B1, FAM168A, FAM168B, FAM174A, FAM174A-DT, FAM185A, FAM186B, FAM204A, FAM20A, FAM20B, FAM216A, FAM21EP, FAM228B, FAM229B, FAM50B, FAM76A, FAM76B, FAM86KP, FANCA, FANCD2, FARP2,
FAS, FASTKD2, FASTKD4, FBH1, FBN1, FBN1-DT, FBRSL1, FBXL19, FBXL5, FBXL9P, FBXO11, FBXO24, FBXO33, FBXO42, FBXO45, FBXO46, FBXO48, FBXO5, FBXW7, FCF1, FCGR1BP, FCGRT, FCHO1, FCRL5, FDPSP3,
FEM1A, FERMT3, FEV, FEZ2, FFAR3, FGF14-IT1, FGF9, FGFBP3, FGFR1, FGFR1OP2, FGFRL1, FGR, FHIP2B, FHL1P1, FHL3, FIG4, FKBP15, FKBP1A, FKBP2, FKBP5, FKBP9, FLAD1, FLCN, FLG-AS1, FLI1,
FLOT1, FLYWCH1, FMC1, FMC1-LUC7L2, FMNL1, FNDC3A, FNTA, FO704657.1, FOCAD, FOSL2, FOXA1, FOXJ1, FOXN2, FOXN3, FOXN3-AS1, FOXP1, FOXP4, FOXR1, FOXRED1, FPGS, FRAT1, FRG1HP, FRMD3, FRMD4B, FRYL,
FSIP1, FST, FTO, FUBP1, FUNDC1, FUT6, FXN, FXNP2, FXYD2, FYB1, FZD1, FZD6, GAA, GABPB2, GAD1, GALK2, GALNT3, GAMT, GAN, GAPT, GARNL3, GARS1, GART, GAS7, GATC,
GBA1, GBA1LP, GBE1, GCA, GCC2-AS1, GCSAML, GDAP1, GDF15, GDI2, GET3, GET4, GFM1, GGA1, GGA3, GGH, GGNBP2, GGPS1, GGT1, GHET1, GHRL, GID8, GINS3, GINS4, GIPC2, GJB7,
GLCE, GLI4, GLIS2-AS1, GLOD4, GLRX3, GLRX5, GLTC1, GLYATL2, GMCL1, GMFG, GMPPA, GMPR2, GNA15-DT, GNAS, GNB1, GNB1-DT, GNB1L, GNB5, GNG4, GNG5, GNGT2, GNPTG, GOLGA2, GOLGA8B, GOLGB1,
GOLM2, GOLPH3, GOLPH3L, GORASP2, GOT2, GP9, GPA33, GPALPP1, GPAM, GPANK1, GPAT4, GPATCH3, GPBP1, GPN3, GPR107, GPR108, GPR132, GPR137B, GPR4, GPSM1, GPSM3, GPX1, GRAMD1A, GRAMD1B, GRAMD1C,
GRAMD4, GRAP2, GRB2, GRINA, GRK2, GRK4, GRK6, GRWD1, GSAP, GSDMD, GSK3A, GSK3B, GSK3B-DT, GSN, GSN-AS1, GSTA4, GSTCD, GSTM2, GSTO1, GTF2A2, GTF2F2, GTF2IP12, GTF3C3, GTF3C6, GTPBP2,
GTPBP3, GUCY1B2, GUSBP11, GVQW3, GYG1, H1-3, H2AC11, H2AZ1, H2AZ2, H2AZ2-DT, H2BC11, H2BC17, H2BC18, H2BC8, H3-3B, H3C9P, H3P11, H4C12, H4C16, H4C5, H4C8, H6PD, HAPSTR1, HAS2-AS1, HASPIN,
HAT1, HAUS3, HAUS4, HAUS5, HAUS5-DT, HAUS6P1, HAVCR2, HBP1, HCST, HDAC2, HDAC6, HDAC7, HDGF, HDGFL2, HEBP2, HECTD1, HECW2, HELB, HELQ, HELZ, HEMGN, HEMK2, HENMT1, HERC1, HERC2P2,
HERC3, HERC4, HERC6, HERPUD2, HERPUD2-AS1, HEY1, HGH1, HHEX, HHIP, HHIPL2, HIBCH, HID1, HIF1A, HIF1AN, HIGD2B, HINT2, HINT3, HIP1, HIRA, HIVEP1, HJV, HK1, HLA-DPB1, HLMR1, HMBOX1,
HMGA1, HMGA2, HMGB1, HMGCL, HMGCR, HMGCS1, HMGN3, HMOX2, HNRNPA1, HNRNPA3, HNRNPC, HNRNPCP9, HNRNPF, HNRNPH3, HNRNPK, HNRNPL, HNRNPM, HOMER1, HOMER2, HOOK2, HPN, HPS6, HSBP1, HSCB, HSD11B1

Factor: ZBTB16 (zinc finger and BTB domain containing 16)
